TG(18:1(11Z)/24:1(15Z)/20:3n6)
Homo sapiens, Harmonizome dataset HMDB Metabolites of Enzymes

Link: http://www.hmdb.ca/metabolites/HMDB49375
Set type: metabolite
Association: protein-metabolite associations by manual literature curation
Measurement: association by literature curation

Genes (34):
CEL, MOGAT2, CPT1A, CETP, PNPLA3, APOE, CPT1B, PNLIP, PNPLA4, APOB, LIPF, SLC27A1, APOC3, LIPA, MTTP, APOA1, PNLIPRP2, CES1, APOA4, CD36, PLB1, LPL, LIPE, DGAT1, MOGAT1,
APOA5, DGAT2, P4HB, MOGAT3, MGLL, LIPG, LIPC, CPT2, PNLIPRP1
